Organism: Homo sapiens
Source: Harmonizome dataset GO Molecular Function Annotations 2025
Set type: molecular function
Association: gene-molecular function associations from curated gene annotations
Measurement: association by literature curation

Genes (319):
GDNF, PRDM4, PPARA, ATF4, NR4A1, MYBL2, MEF2A, TP73, SOX18, CRX, FOXJ1, NFATC1, POU4F3, IRX3, ZNF395, HSD17B4, ZNF76, GTF2I, TBX3, ZNF750, NOTCH2, KLF4, HOXC10, FOXD2, HOXA5,
MYBL1, NR2E3, MYB, NFIA, FOS, STAT5B, NEUROG3, HOXB2, SOX10, ZIC3, LITAF, SIX3, UBP1, POU2F3, SOX1, HLF, ETV5, ZNF24, NFE2L2, NFYB, ZFY, PHOX2B, ETV1, NR1H4, HNF1A,
ZNF580, USF1, ELF4, USF2, ARX, TCF12, CDX4, SOX30, TCF21, RAX2, NFKB2, EGR1, NR2C2, HOXA10, SMAD4, TFAP2B, MITF, NOTCH1, ZNF485, GATA1, NR3C1, ZNF345, PRDM16, SIX1, EGR4,
GRHL2, PPARG, FOSL2, FOXH1, POU4F2, POU4F1, ESRRB, TP53, MEIS1, SMAD2, ZNF597, NR1H2, SRY, STAT6, ZNF300, IRF1, ZBTB16, KLF15, KLF10, HOXC11, SREBF1, IRF5, NFYC, POU2F1, RUNX1,
SPIB, ELOF1, TFEC, MEIS3, CDC5L, ELF3, ATMIN, MYC, OTX1, RBPJ, FOXO1, NKX2-5, ZFX, MEF2B, DAND5, ERG, KCNH8, PLSCR1, VENTX, TBX5, ATF6B, CASZ1, GLI1, ZNF175, ZNF780B,
YY2, ZBED1, NFE2L1, CDX1, LEF1, CEBPE, HOXA1, TFAP2C, TFAP2E, GFI1B, PRDM15, KLF6, BARX2, SATB2, SOX21, NKX2-8, RFX6, NR4A3, NRL, RFXAP, IRF3, JUN, SOX3, GATA4, ATF5,
MLXIP, HNF4G, CREB3L1, NR1I2, SOX4, OSR2, NKX6-3, TFDP2, GMEB1, TFAP2A, IRF4, ZBTB17, GRHL3, RFXANK, FOXF2, MYOG, FOXO4, GLIS1, E2F3, ZSCAN21, ONECUT1, HOXD13, CEBPA, GRHL1, ZNF639,
MYT1, LHX4, E4F1, NOTCH4, RFX4, E2F4, SOX14, CREB3L4, SMAD3, OTX2, ALX4, KLF7, RREB1, FOXA1, SALL2, ELK4, NHLH1, ZBED4, SRF, MEOX2, SP7, PAX6, GABPA, MEIS2, PEDS1,
PLAGL2, ETV4, GCM1, SOX9, ATF6, HOXD8, HOXB1, IKZF3, HINFP, TFDP1, VEZF1, FOXK2, HOXC4, HSF1, HOXA7, DLX5, MECOM, MAFF, TLX2, USF3, SMAD1, ZNF329, HOXD4, HOXB3, GLIS3,
SOX12, SMIM44, DDIT3, HSF2, LOC122539214, YY1, SOX2, SCX, NR1I3, SOX15, TCF7L2, NFATC3, NFAT5, PLAG1, RLF, FOXC2, NKX2-2, FOXJ2, RXRB, REL, TFCP2, CREB1, IRX6, LMX1A, NFIB,
HIF1A, MYCN, SOX11, LHX3, GATA3, CREB3L3, MYOD1, PRRX1, FOXR1, RAX, TCF7L1, FOXJ3, ETS1, TFCP2L1, HOXB7, FOXC1, SOX7, PBX2, FOXO3, CLOCK, NFKB1, ESR1, KLF5, TFAP2D, ZNF784,
NRF1, GLIS2, PGR, AREG, CREBRF, NR4A2, EHF, PHOX2A, WT1, IRF2, SHOX, DUX4, EGR2, RFX5, FOXI1, IRX4, ALX1, ONECUT2, PRDM2, CEBPG, HOXD3, HHEX, RELA, FOXF1, MZF1,
NKRF, FOXP3, NKX2-6, E2F2, ZNF143, CTCFL, ATF3, ZNF71, MIXL1, STAT3, MEF2C, TFAP4, SOX17, NEUROD1, HAND1, NPAS4, HAND2, PLAGL1, DUX1

Gene set: DNA-binding transcription activator activity, RNA polymerase II-specific
Link: http://amigo.geneontology.org/amigo/term/GO:0001228
